# TNFSF1

Organism: Mus musculus
Source: Institute of Bioinformatics, Enrichment Map gene sets
Note: members projected from human orthologs

Genes (15):
- Nfkb2 (nuclear factor of kappa light polypeptide gene enhancer in B cells 2, p49/p100)
- Rela (Rela proto-oncogene, NFKB subunit)
- Ikbkg (inhibitor of kappaB kinase gamma)
- Lta (lymphotoxin A)
- Nfkbia (nuclear factor of kappa light polypeptide gene enhancer in B cells inhibitor, alpha)
- Akt1 (Akt serine/threonine kinase 1)
- Tnfrsf14 (tumor necrosis factor receptor superfamily, member 14 (herpesvirus entry mediator))
- Traf5 (TNF receptor-associated factor 5)
- Ltbr (lymphotoxin B receptor)
- Tnfrsf1a (tumor necrosis factor receptor superfamily, member 1a)
- Jun (Jun proto-oncogene, AP-1 transcription factor subunit)
- Tnfrsf1b (tumor necrosis factor receptor superfamily, member 1b)
- Relb (Relb proto-oncogene, NFKB subunit)
- Nfkb1 (nuclear factor of kappa light polypeptide gene enhancer in B cells 1, p105)
- Traf3 (TNF receptor-associated factor 3)
